Warburg micro syndrome 3
Rattus norvegicus, Rat Genome Database disease ontology annotations

A Warburg micro syndrome that has material basis in autosomal recessive inheritance of homozygous or compound heterozygous mutation in the RAB18 gene on chromosome 10p12.

Identifier: DOID:0110718
Synonyms: MICRO SYNDROME 3; WARBM3
Parent terms: is a Warburg micro syndrome
Evidence codes: ISO sequence orthology; ISS sequence or structural similarity

Genes annotated directly (1):
- Rab18 (RAB18, member RAS oncogene family): ISO from OMIM; ISO from ClinVar PMID:21473985; ISS from MouseDO
